Transcription factor: Rbbp5 (retinoblastoma binding protein 5, histone lysine methyltransferase complex subunit)
Species: Mus musculus
Database: TransmiR v3, ChIP-seq

Level 1: binding at a predicted promoter (68):
mmu-mir-1898, mmu-mir-709, mmu-mir-670, mmu-mir-5119, mmu-mir-101c, mmu-mir-12194, mmu-mir-743b, mmu-mir-7658, mmu-mir-9-3, mmu-mir-7053, mmu-mir-12188, mmu-mir-12191, mmu-mir-8097, mmu-mir-3569, mmu-mir-1893, mmu-mir-203b, mmu-mir-7a-1, mmu-mir-760, mmu-mir-5627, mmu-mir-1970b, mmu-mir-3473c, mmu-mir-12201, mmu-mir-12180, mmu-mir-7679, mmu-mir-1946b,
mmu-mir-27b, mmu-mir-12187, mmu-mir-6236, mmu-mir-7089, mmu-mir-1945, mmu-mir-7687, mmu-mir-5104b, mmu-mir-8109, mmu-mir-1932, mmu-mir-2861, mmu-mir-5106, mmu-mir-7235, mmu-mir-3474, mmu-mir-7237, mmu-mir-350, mmu-mir-6927, mmu-mir-12197, mmu-mir-6929, mmu-mir-1956, mmu-mir-101b, mmu-mir-107, mmu-mir-129-2, mmu-mir-7655, mmu-mir-762, mmu-mir-7669,
mmu-mir-3960, mmu-mir-138-2, mmu-mir-24-1, mmu-mir-12206, mmu-mir-23b, mmu-mir-7061, mmu-mir-5098, mmu-mir-5100, mmu-mir-331, mmu-let-7i, mmu-mir-342, mmu-mir-7012, mmu-mir-688, mmu-mir-743a, mmu-mir-5615-1, mmu-mir-5125, mmu-mir-7666, mmu-mir-12202

Level 2: binding at a promoter supported by high-throughput data (125):
mmu-let-7a-1, mmu-let-7d, mmu-let-7f-1, mmu-let-7g, mmu-mir-103-1, mmu-mir-103-2, mmu-mir-128-1, mmu-mir-1291, mmu-mir-1306, mmu-mir-151, mmu-mir-155, mmu-mir-1843b, mmu-mir-186, mmu-mir-1902, mmu-mir-1929, mmu-mir-1930, mmu-mir-1931, mmu-mir-1950, mmu-mir-1951, mmu-mir-1967, mmu-mir-1982, mmu-mir-1b, mmu-mir-203, mmu-mir-26b, mmu-mir-28a,
mmu-mir-29b-2, mmu-mir-29c, mmu-mir-3058, mmu-mir-3061, mmu-mir-3064, mmu-mir-3066, mmu-mir-3068, mmu-mir-3077, mmu-mir-3084-2, mmu-mir-3094, mmu-mir-30c-1, mmu-mir-30e, mmu-mir-3103, mmu-mir-3108, mmu-mir-32, mmu-mir-340, mmu-mir-343, mmu-mir-3473g, mmu-mir-3535, mmu-mir-3572, mmu-mir-3618, mmu-mir-5122, mmu-mir-5131, mmu-mir-5619, mmu-mir-5623,
mmu-mir-6335, mmu-mir-6399, mmu-mir-6407, mmu-mir-6516, mmu-mir-687, mmu-mir-6897, mmu-mir-6898, mmu-mir-6900, mmu-mir-6904, mmu-mir-6905, mmu-mir-6907, mmu-mir-6914, mmu-mir-6915, mmu-mir-6920, mmu-mir-693, mmu-mir-6931, mmu-mir-6932, mmu-mir-6933, mmu-mir-6935, mmu-mir-6942, mmu-mir-6948, mmu-mir-6952, mmu-mir-6955, mmu-mir-6958, mmu-mir-6979,
mmu-mir-6984, mmu-mir-6994, mmu-mir-6998, mmu-mir-6999, mmu-mir-7002, mmu-mir-7008, mmu-mir-7013, mmu-mir-7015, mmu-mir-7016, mmu-mir-7021, mmu-mir-7024, mmu-mir-7026, mmu-mir-7028, mmu-mir-7029, mmu-mir-7033, mmu-mir-7036a, mmu-mir-7036b, mmu-mir-7037, mmu-mir-7038, mmu-mir-7042, mmu-mir-7054, mmu-mir-7060, mmu-mir-7065, mmu-mir-7067, mmu-mir-7071,
mmu-mir-7075, mmu-mir-7079, mmu-mir-7087, mmu-mir-7090, mmu-mir-719, mmu-mir-7219, mmu-mir-7224, mmu-mir-7231, mmu-mir-744, mmu-mir-7647, mmu-mir-7648, mmu-mir-7651, mmu-mir-7652, mmu-mir-7654, mmu-mir-7663, mmu-mir-7670, mmu-mir-7674, mmu-mir-7675, mmu-mir-7682, mmu-mir-8101, mmu-mir-8102, mmu-mir-8104, mmu-mir-8112, mmu-mir-8118, mmu-mir-877
